oxidoreductase activity, acting on the CH-NH2 group of donors
Xenopus laevis, Gene Ontology annotations

Catalysis of an oxidation-reduction (redox) reaction in which a CH-NH2 group acts as a hydrogen or electron donor and reduces a hydrogen or electron acceptor.

Identifier: GO:0016638
Parent terms: is a oxidoreductase activity
Child terms with annotated genes: oxidoreductase activity, acting on the CH-NH2 group of donors, NAD or NADP as acceptor (3); oxidoreductase activity, acting on the CH-NH2 group of donors, oxygen as acceptor (16); oxidoreductase activity, acting on the CH-NH2 group of donors, disulfide as acceptor (1)
Aspect: molecular function
Evidence codes: IEA electronic annotation

Genes annotated directly (1):
- pnpo.S (pyridoxamine 5'-phosphate oxidase S homeolog): enables, IEA

Further genes annotated to more specific terms (19):
- il4i1.L (interleukin 4 induced 1 L homeolog)
- gldc.S (glycine decarboxylase S homeolog)
- lox.L (lysyl oxidase L homeolog)
- aoc1.S (amine oxidase, copper containing 1 S homeolog)
- loxl1.L (lysyl oxidase like 1 L homeolog)
- glud1.S (glutamate dehydrogenase 1 S homeolog)
- ddo.L (D-aspartate oxidase L homeolog)
- aoc3.L (amine oxidase, copper containing 3 L homeolog)
- loxl4.L (lysyl oxidase like 4 L homeolog)
- aoc3.S (amine oxidase, copper containing 3 S homeolog)
- lox.S (lysyl oxidase S homeolog)
- dao.L (D-amino-acid oxidase L homeolog)
- glud1.L (glutamate dehydrogenase 1 L homeolog)
- aspdh.S (aspartate dehydrogenase domain containing S homeolog)
- loxl2.S (lysyl oxidase like 2 S homeolog)
- loxl1.S (lysyl oxidase like 1 S homeolog)
- loxl3.S (lysyl oxidase like 3 S homeolog)
- loxl2.L (lysyl oxidase like 2 L homeolog)
- maoa.L (monoamine oxidase A L homeolog)
